methylmalonic aciduria and homocystinuria type cblF
Rattus norvegicus, Alliance of Genome Resources disease annotations

A methylmalonic acidemia that is characterized by the accumulation of cobalamin in lysosomes which is then unable to synthesize the cofactors adenosylcobalamin (AdoCbl) and methylcobalamin (MeCbl) and that has material basis in homozygous or compound heterozygous mutation in the LMBRD1 gene on chromosome 6q13.

Identifier: DOID:0050717
Synonyms: cblF; cobalamin F deficiency; cobalamin F disease; defect in lysosomal release of cobalamin; MAHCF; Methylmalonic Acidemia and Homocystinuria, CblF Type
Parent terms: is a Methylmalonic Aciduria and Homocystinuria
Evidence codes: IEA electronic annotation

Associated genes (1):
- Lmbrd1 (LMBR1 domain containing 1): implicated via orthology, IEA based on LMBRD1 (Hsa)
